Organism: Homo sapiens
Source: Comparative Toxicogenomics Database

Marker or mechanism genes (24):
- ATP7B (ATPase copper transporting beta): PMID 17303181
- LEPR (leptin receptor): PMID 20567778, 29988851
- LPL (lipoprotein lipase): PMID 17952847
- RARA (retinoic acid receptor alpha): PMID 32929351
- MACO1 (macoilin 1): PMID 19060911
- NECTIN2 (nectin cell adhesion molecule 2): PMID 29670124
- NR5A2 (nuclear receptor subfamily 5 group A member 2): PMID 29515023
- HP (haptoglobin): PMID 16597321
- VNN1 (vanin 1): PMID 17873875
- NEIL1 (nei like DNA glycosylase 1): PMID 16446448
- PLTP (phospholipid transfer protein): PMID 17952847
- PML (PML nuclear body scaffold): PMID 32929351
- APOE (apolipoprotein E): PMID 25037058, 32853627, 34862716
- PEX11A (peroxisomal biogenesis factor 11 alpha): PMID 30585412
- ANGPTL4 (angiopoietin like 4): PMID 17322881
- MIR222 (microRNA 222): PMID 34862716
- TOMM40 (translocase of outer mitochondrial membrane 40): PMID 29670124
- AHR (aryl hydrocarbon receptor): PMID 21890736
- DNAH11 (dynein axonemal heavy chain 11): PMID 19060911
- KLF14 (KLF transcription factor 14): PMID 29632379
- LDLR (low density lipoprotein receptor): PMID 20530721, 36108984
- ABCG5 (ATP binding cassette subfamily G member 5): PMID 19060911
- BCL3 (BCL3 transcription coactivator): PMID 29670124
- CETP (cholesteryl ester transfer protein): PMID 17952847

Therapeutic target genes (3):
- PPARA (peroxisome proliferator activated receptor alpha): PMID 16168052
- PPARG (peroxisome proliferator activated receptor gamma): PMID 16168052
- APOB (apolipoprotein B): PMID 18230960

Disease: Dyslipidemias
Identifier: MESH:D050171
